Disease: spermatogenic failure 98
Species: Rattus norvegicus
Database: Rat Genome Database disease ontology annotations
Description: A spermatogenic failure characterized by male infertility due to multiple morphologic abnormalities of the flagella or nonobstructive azoospermia that has material basis in homozygous or compound heterozygous mutation in the CFAP54 gene on chromosome 12q23.
Identifier: DOID:0070727
Synonyms: SPGF98
Parent terms: is a autosomal recessive disease; is a spermatogenic failure
Evidence codes: ISO sequence orthology

Genes annotated directly (1):
- Cfap54 (cilia and flagella associated protein 54): ISO from ClinVar; ISO from OMIM
